Set: Mitochondrial myopathy with lactic acidosis
Species: Homo sapiens
Database: Enrichr library Rare Diseases GeneRIF ARCHS4 Predictions
Set type: genes associated with a disease
Resource: https://www.ncbi.nlm.nih.gov/gene/about-generif

Genes (200):
ACO2, ADRM1, AFG3L2, AHCY, AIMP2, AK2, APRT, ARMC6, ATAD3A, ATP5F1A, ATP5F1B, ATP5F1C, ATP5MC1, ATP5PB, AURKAIP1, C1QBP, CCDC124, CCDC86, CCT3, CCT4, CCT5, CCT6A, CCT7, CDC45, CDT1,
CHCHD10, CHCHD2, CKMT2, CLPP, CLUH, COQ8A, COQ9, COX5A, COX6A2, CS, CTU2, CYC1, CYCS, DCTPP1, DCXR, DDT, DDX54, DDX56, DHX37, DKC1, DLAT, DUS1L, EBNA1BP2, ECHS1, ECI1,
EIF3G, EIF3I, EIF3K, EIF4EBP1, EIF5A, EIF6, ELAC2, ESRRA, ETFA, FARSA, FASTKD4, FEN1, FH, GADD45GIP1, GAMT, GHITM, GOT1, GOT2, GPATCH4, GPS1, GRWD1, HAX1, HNRNPF, HSD17B10, HSPA9,
IFRD2, IMPDH2, ISOC2, LDHD, LMOD2, LONP1, LSM4, MACROD1, MB, MCM2, MCM4, MCRIP2, MDH2, MIF, MLST8, MRPL11, MRPL12, MRPL14, MRPL15, MRPL24, MRPL28, MRPL34, MRPL37, MRPL38, MRPL4,
MRPL41, MRPS15, MRPS16, MRPS2, MRPS24, MRPS34, MRPS7, MRTO4, MTHFD1, MYBBP1A, MYBL2, NAA10, NAXE, NDUFAB1, NDUFB10, NDUFS6, NDUFS8, NDUFV1, NHP2, NLE1, NME1, NME2, NOC2L, NOP16, NOP2,
NPM3, NUDC, PA2G4, PACSIN3, PDHA1, PERM1, PES1, PGAM5, PGM1, PHB1, PHB2, PKMYT1, PMPCA, POLD2, POLR2E, POP7, PPAN, PPIA, PRDX1, PRDX4, PRELID1, PRMT1, PSMA7, PSMD8, PSMG1,
PTGES2, PWP2, RAD23A, RAN, RANBP1, RCC1, RPL8, RPS19BP1, RRP1, RRP7A, RUVBL1, RUVBL2, SDHA, SDHB, SFXN4, SLC25A10, SLC25A11, SLC25A3, SLC25A5, SMCO1, SNRPA, SNRPB, SRM, SSNA1, STOML2,
STRA13, TCAP, TEAD4, THAP7, THOP1, TIMM13, TIMM23, TMEM161A, TNNC1, TOMM40, TRAP1, TRIM54, TUBG1, TUFM, UBL4A, UQCRC1, UQCRFS1, UQCRH, VDAC1, VDAC2, WDR18, WDR4, WDR77, XRCC6, YARS1
